Organism: Homo sapiens
Source: Harmonizome dataset GO Biological Process Annotations 2023
Set type: biological process
Association: gene-biological process associations from curated gene annotations
Measurement: association by literature curation

Genes (12):
- BLM (BLM RecQ like helicase)
- AURKB (aurora kinase B)
- TXNIP (thioredoxin interacting protein)
- GPR15LG (G protein-coupled receptor 15 ligand)
- MYC (MYC proto-oncogene, bHLH transcription factor)
- E2F7 (E2F transcription factor 7)
- VPS4A (vacuolar protein sorting 4 homolog A)
- RFPL1 (ret finger protein like 1)
- CHMP4C (charged multivesicular body protein 4C)
- ZFYVE19 (zinc finger FYVE-type containing 19)
- SUSD2 (sushi domain containing 2)
- E2F8 (E2F transcription factor 8)

Gene list: negative regulation of cell division
Any process that stops, prevents, or reduces the frequency, rate or extent of cell division. (Gene Ontology, GO_0051782)
Link: http://amigo.geneontology.org/amigo/term/GO_0051782
